# glycosylceramide catabolic process

Organism: Homo sapiens
Source: Gene Ontology annotations
Aspect: biological process
Evidence codes: IBA biological aspect of ancestor; ISS sequence or structural similarity

The chemical reactions and pathways resulting in the breakdown of glycosylceramides, any compound formed by the replacement of the glycosidic hydroxyl group of a cyclic form of a monosaccharide (or derivative) by a ceramide group.

Genes annotated directly (3):
- GLA (galactosidase alpha): involved in, ISS
- GBA3 (glucosylceramidase beta 3 (gene/pseudogene)): involved in, IBA
- LCT (lactase): involved in, ISS

Further genes annotated to more specific terms (4):
- GALC (galactosylceramidase)
- GBA1 (glucosylceramidase beta 1)
- GBA2 (glucosylceramidase beta 2)
- PSAP (prosaposin)

Identifier: GO:0046477
Synonyms: glycosylceramide breakdown; glycosylceramide catabolism; glycosylceramide degradation
Parent terms: is a glycosylceramide metabolic process; is a glycosphingolipid catabolic process; is a ceramide catabolic process
Child terms with annotated genes: glucosylceramide catabolic process (3); galactosylceramide catabolic process (3)
